GO term: Rho GDP-dissociation inhibitor activity
Species: Caenorhabditis elegans
Database: Gene Ontology annotations
Description: Prevents the dissociation of GDP from the small GTPase Rho, thereby preventing GTP from binding.
Identifier: GO:0005094
Parent terms: is a GDP-dissociation inhibitor activity
Aspect: molecular function
Evidence codes: IBA biological aspect of ancestor; IEA electronic annotation

Genes annotated directly (1):
- rhi-1 (putative rho GDP-dissociation inhibitor): enables, IEA; IBA
